Organism: Homo sapiens
Source: Harmonizome dataset GO Biological Process Annotations 2025
Set type: biological process
Association: gene-biological process associations from curated gene annotations
Measurement: association by literature curation

Genes (19):
SIRT7, SIRT2, PPT1, HDAC1, HDAC6, NOTUM, HDAC7, ABHD17A, LYPLA1, LYPLA2, SIRT3, ABHD17B, SIRT5, SIRT1, HDAC4, ABHD17C, HDAC3, SIRT6, ABHD10

Gene set: protein deacylation
The removal of an acyl group, any group or radical of the form RCO- where R is an organic group, from a protein amino acid. (Gene Ontology, GO_0035601)
Link: http://amigo.geneontology.org/amigo/term/GO:0035601
